# REACTOME_PD_L1_CD274_GLYCOSYLATION_AND_TRANSLOCATION_TO_PLASMA_MEMBRANE

Organism: Mus musculus
Source: MSigDB 2026.2.Mm, Reactome pathways

PD-L1(CD274) glycosylation and translocation to plasma membrane

Members (21):
B3gnt3, Cd274, Dad1, Ddost, Magt1, Mib2, Ost4, Ostc, Pdcd1, Pdcd1lg2, Rpn1, Rpn2, Rps27a, Stt3a, Stt3b, Tmem258, Tusc3, Uba52, Uba52rt, Ubb, Ubc

Exact source: R-MMU-9931295
